Structure: embryonic primordium of adult muscle precursor
Species: Drosophila melanogaster
Database: Alliance of Genome Resources curated wild-type expression
Description: Primordium of the late extended germ band and dorsal closure embryo that will give rise to the embryonic precursor of the adult muscle.
Identifier: FBbt:00005516
Synonyms: adult muscle precursor primordium
Parent terms: is a embryonic imaginal tissue; is a primordium; is a trunk mesoderm derivative; part of late extended germ band embryo; part of dorsal closure embryo

Genes expressed here (9):
- betaTub60D (beta-Tubulin at 60D): (embryonic stage 14, RNA in situ); (embryonic stage 13, RNA in situ); 2 more
- blow (blown fuse): (embryonic stage 14, RNA in situ); (embryonic stage 16, RNA in situ); 2 more
- CG8353 (uncharacterized protein): (embryonic stage 16, RNA in situ); (embryonic stage 15, RNA in situ); 2 more
- ewg (erect wing): (prepupal stage P4, immunohistochemistry) PMID:9012497; (pupal stage P5(i), immunohistochemistry) PMID:9012497; 4 more
- Him (Holes in muscle): (embryonic stage 15, RNA in situ); (embryonic stage 14, RNA in situ); 2 more
- htl (heartless): (embryonic stage 16, RNA in situ); (embryonic stage 15, RNA in situ); 2 more
- Kr (Kruppel): (embryonic stage 13, immunohistochemistry) PMID:11709190
- Tm1 (Tropomyosin 1): (embryonic stage 15, RNA in situ); (embryonic stage 16, RNA in situ); 2 more
- twi (twist): (embryonic stage 16, RNA in situ); (embryonic stage 14, RNA in situ); 2 more
